# Tetracaine

Organism: Homo sapiens
Source: Harmonizome dataset CTD Gene-Chemical Interactions
Set type: chemical
Association: gene-chemical associations by manual literature curation
Measurement: association by literature curation

A benzoate ester in which 4-N-butylbenzoic acid and 2-(dimethylamino)ethanol have combined to form the ester bond; a local ester anaesthetic (ester caine) used for surface and spinal anaesthesia. (Chemical Entities of Biological Interest Ontology, CHEBI_9468)

Genes (9):
- CASP3 (caspase 3)
- MAPK1 (mitogen-activated protein kinase 1)
- MAPK3 (mitogen-activated protein kinase 3)
- MAPK8 (mitogen-activated protein kinase 8)
- MAPK9 (mitogen-activated protein kinase 9)
- RYR1 (ryanodine receptor 1)
- SCN10A (sodium voltage-gated channel alpha subunit 10)
- SLC22A2 (solute carrier family 22 member 2)
- TRPV1 (transient receptor potential cation channel subfamily V member 1)

Link: http://ctdbase.org/detail.go?type=chem&acc=D013748
